Organism: Homo sapiens
Source: Matrisome Project master list (Naba et al. 2012, PMID:22159717)

Members (344):
CSF2, CXCL5, GDF15, BRINP3, WNT8A, FGF13, MEGF6, ISM2, CCL28, DHH, IL12A, CXCL14, VEGFD, NGF, MEGF11, IFNA17, HGFAC, S100P, IL12B, BMP10, SCUBE1, CCL4L2, TGFB3, MSTN, WNT1,
PF4V1, CXCL10, MDK, MST1, NRG3, PF4, CLCF1, ARTN, IL22, S100A12, CCL3, XCL1, NRG1, IFNA14, ANGPTL3, IL1A, WNT10A, CCL4, S100A1, IL36G, CCL24, CXCL1, IFNA10, RPTN, TNFSF15,
TNFSF4, FLG2, CXCL2, WFIKKN2, NTF3, CCL20, FGF1, IL4, FGF4, NTF4, GDF10, C1QTNF9B, CSH2, CCL21, BMP6, FGF19, S100A14, INHA, IL36B, PSPN, WNT5A, INS-IGF2, CCL23, CSH1, CCL19,
TNF, CFC1B, TNFSF8, CCL3L3, SFRP5, BMP15, CBLN4, OSM, CCL8, IFNB1, IFNE, INHBA, CRNN, EGFL6, IL10, SFRP4, WNT9A, GDF3, PPBP, IFNA4, TNFSF14, BRINP2, IL15, FGF5, CTF1,
CBLN2, PDGFC, GDF1, CCL17, CXCL13, WNT11, WNT9B, SCUBE3, LEFTY2, IL3, AREG, CSHL1, WNT7B, TNFSF13, NODAL, INHBC, S100A3, GH2, IL36A, LIF, S100A4, IL17C, CNTF, NRG2, IHH,
HRNR, CCL5, ANGPTL2, S100A9, INSL3, IL20, GDF2, IL16, LEFTY1, MST1L, FASLG, SFRP2, S100A7P3, FGF12, IL11, INSL6, CRHBP, S100A10, KITLG, HCFC1, IFNG, IL5, VEGFA, CCL27, INHBE,
FGF6, PDGFB, SFRP1, FSTL3, ANGPTL6, IFNA6, IL13, IFNA8, IL6, FST, S100A5, WNT7A, ANGPTL5, EGFL7, FGFBP2, CXCL12, CRLF1, TCHH, BMP3, TNFSF10, CBLN3, BMP8B, FGF16, IFNA16, TGFB1,
CHRD, CCL25, IFNK, CSF1, GDF6, IFNA13, CCL13, BMP4, IFNA2, GDF5, VWC2L, IL37, S100A13, ZFP91, VEGFB, CCL18, S100A16, CXCL6, GDNF, CRIPTO, IL9, IL19, TNFSF18, IL23A, SHH,
GDF9, EPO, WNT5B, CRLF3, CXCL9, CCBE1, S100A11, WNT8B, HGF, FGF7, IL17F, IL2, WFIKKN1, CHRDL2, SCUBE2, PRL, EDA, GDF11, IL34, LTA, FGF14, EGFL8, ANGPTL7, TCHHL1, S100A6,
TNFSF13B, FGF11, FLG, WNT3A, FGF18, FGFBP1, CBLN1, CCL16, WNT16, GH1, IGF2, EREG, EGF, NRTN, TNFSF12, INS, S100A7A, IFNA1, BTC, TNFSF9, INHBB, THPO, PDGFA, FGF21, IL7,
FGF2, BMP7, AMH, IL38, HHIP, ANGPT1, WIF1, IL24, FGFBP3, TGFA, FSTL1, S100B, NRG4, S100A7, CXCL8, IL36RN, CCL4L1, IL1B, FRZB, MEGF8, ANGPTL1, CX3CL1, IFNA5, CFC1, GDF7,
FGF17, CCL2, ISM1, S100A8, WNT6, MEGF10, BMP2, CCL7, ANGPT2, VEGFC, LTB, ANGPT4, TNFSF11, IFNA7, IL17A, TPO, EBI3, LEP, CCL14, WNT2, IL26, PIK3IP1, IFNW1, IFNA21, IL25,
EPGN, FGF3, IL18, WNT2B, CXCL11, HCFC2, VWC2, WNT3, PDGFD, FGF10, BMP8A, FLT3LG, CCL15, FGF9, INSL5, CHRDL1, CXCL3, IGF1, WNT4, FGF23, BMP5, CCL22, PGF, MEGF9, CCL26,
FGF22, TGFB2, IL17D, HBEGF, BDNF, FGF20, ANGPTL4, S100A2, CCL11, WNT10B, S100G, XCL2, IL1RN, PTN, CSF3, S100Z, FGF8, CCL1, IL17B

Category: Secreted Factors
Parent terms: is a Matrisome-associated
